Ubiquitin-mediated degradation of phosphorylated Cdc25A
Homo sapiens, Enrichr library BioPlanet 2019

Set type: genes taking part in a curated pathway
Resource: https://tripod.nih.gov/bioplanet/

Genes (64):
- ATM (ATM serine/threonine kinase)
- AZIN1 (antizyme inhibitor 1)
- BTRC (beta-transducin repeat containing E3 ubiquitin protein ligase)
- CDC25A (cell division cycle 25A)
- CDK2 (cyclin dependent kinase 2)
- CHEK1 (checkpoint kinase 1)
- CHEK2 (checkpoint kinase 2)
- CKS1B (CDC28 protein kinase regulatory subunit 1B)
- CUL1 (cullin 1)
- FZR1 (fizzy and cell division cycle 20 related 1)
- NQO1 (NAD(P)H quinone dehydrogenase 1)
- OAZ1 (ornithine decarboxylase antizyme 1)
- OAZ2 (ornithine decarboxylase antizyme 2)
- OAZ3 (ornithine decarboxylase antizyme 3)
- ODC1 (ornithine decarboxylase 1)
- PSMA1 (proteasome 20S subunit alpha 1)
- PSMA2 (proteasome 20S subunit alpha 2)
- PSMA3 (proteasome 20S subunit alpha 3)
- PSMA4 (proteasome 20S subunit alpha 4)
- PSMA5 (proteasome 20S subunit alpha 5)
- PSMA6 (proteasome 20S subunit alpha 6)
- PSMA7 (proteasome 20S subunit alpha 7)
- PSMA8 (proteasome 20S subunit alpha 8)
- PSMB1 (proteasome 20S subunit beta 1)
- PSMB10 (proteasome 20S subunit beta 10)
- PSMB11 (proteasome subunit beta 11)
- PSMB2 (proteasome 20S subunit beta 2)
- PSMB3 (proteasome 20S subunit beta 3)
- PSMB4 (proteasome 20S subunit beta 4)
- PSMB5 (proteasome 20S subunit beta 5)
- PSMB6 (proteasome 20S subunit beta 6)
- PSMB7 (proteasome 20S subunit beta 7)
- PSMB8 (proteasome 20S subunit beta 8)
- PSMB9 (proteasome 20S subunit beta 9)
- PSMC1 (proteasome 26S subunit, ATPase 1)
- PSMC2 (proteasome 26S subunit, ATPase 2)
- PSMC3 (proteasome 26S subunit, ATPase 3)
- PSMC4 (proteasome 26S subunit, ATPase 4)
- PSMC5 (proteasome 26S subunit, ATPase 5)
- PSMC6 (proteasome 26S subunit, ATPase 6)
- PSMD1 (proteasome 26S subunit, non-ATPase 1)
- PSMD10 (proteasome 26S subunit, non-ATPase 10)
- PSMD11 (proteasome 26S subunit, non-ATPase 11)
- PSMD12 (proteasome 26S subunit, non-ATPase 12)
- PSMD13 (proteasome 26S subunit, non-ATPase 13)
- PSMD14 (proteasome 26S subunit, non-ATPase 14)
- PSMD2 (proteasome 26S subunit ubiquitin receptor, non-ATPase 2)
- PSMD3 (proteasome 26S subunit, non-ATPase 3)
- PSMD4 (proteasome 26S subunit ubiquitin receptor, non-ATPase 4)
- PSMD5 (proteasome 26S subunit, non-ATPase 5)
- PSMD6 (proteasome 26S subunit, non-ATPase 6)
- PSMD7 (proteasome 26S subunit, non-ATPase 7)
- PSMD8 (proteasome 26S subunit, non-ATPase 8)
- PSMD9 (proteasome 26S subunit, non-ATPase 9)
- PSME1 (proteasome activator subunit 1)
- PSME2 (proteasome activator subunit 2)
- PSME3 (proteasome activator subunit 3)
- PSME4 (proteasome activator subunit 4)
- PSMF1 (proteasome inhibitor subunit 1)
- RPS27A (ribosomal protein S27a)
- SKP1 (S-phase kinase associated protein 1)
- UBA52 (ubiquitin A-52 residue ribosomal protein fusion product 1)
- UBB (ubiquitin B)
- UBC (ubiquitin C)
